GO term: Cul4B-RING E3 ubiquitin ligase complex
Species: Rattus norvegicus
Database: Gene Ontology annotations
Description: A ubiquitin ligase complex in which a cullin from the Cul4B subfamily and a RING domain protein form the catalytic core; substrate specificity is conferred by unknown subunits.
Identifier: GO:0031465
Synonyms: cullin-RING ligase 4B
Parent terms: is a Cul4-RING E3 ubiquitin ligase complex
Aspect: cellular component
Evidence codes: IBA biological aspect of ancestor; IEA electronic annotation; ISO sequence orthology; ISS sequence or structural similarity

Genes annotated directly (7):
- Cul4b (cullin 4B): part of, IBA; IEA; ISO
- Ddb1 (damage-specific DNA binding protein 1): part of, ISS; ISO
- Ddb2 (damage specific DNA binding protein 2): part of, ISO
- Dtl (denticleless E3 ubiquitin protein ligase adapter): part of, IEA; ISO
- Rbx1 (ring-box 1): part of, ISO
- Wdr77 (WD repeat domain 77): part of, IEA; ISO
- Wdtc1 (WD and tetratricopeptide repeats 1): part of, IEA; ISO
